Disease: oculogyric crisis
Species: Rattus norvegicus
Database: Rat Genome Database disease ontology annotations
Description: A focal dystonia that is characterized by a prolonged involuntary upward deviation of the eyes.
Identifier: DOID:0050842
Parent terms: is a focal dystonia
Evidence codes: ISO sequence orthology

Genes annotated directly (3):
- Atp1a3 (ATPase Na+/K+ transporting subunit alpha 3): ISO from ClinVar PMID:15260953
- Ezh1 (enhancer of zeste 1 polycomb repressive complex 2 subunit): ISO from ClinVar PMID:25741868
- Lig3 (DNA ligase 3): ISO from ClinVar PMID:25741868
